# PALMD

Organism: Homo sapiens
Source: miEAA, NPInter mature

microRNAs (44):
- hsa-miR-1183
- hsa-miR-1208
- hsa-miR-1263
- hsa-miR-1269a
- hsa-miR-129-2-3p
- hsa-miR-130a-3p
- hsa-miR-135a-5p
- hsa-miR-135b-3p
- hsa-miR-141-3p
- hsa-miR-150-3p
- hsa-miR-1912-3p
- hsa-miR-198
- hsa-miR-200a-3p
- hsa-miR-2054
- hsa-miR-2115-3p
- hsa-miR-23a-3p
- hsa-miR-23b-3p
- hsa-miR-3065-3p
- hsa-miR-30a-3p
- hsa-miR-30b-3p
- hsa-miR-30c-1-3p
- hsa-miR-30d-3p
- hsa-miR-30e-3p
- hsa-miR-3122
- hsa-miR-3145-3p
- hsa-miR-3148
- hsa-miR-3161
- hsa-miR-3167
- hsa-miR-3180-3p
- hsa-miR-335-3p
- hsa-miR-365a-3p
- hsa-miR-378a-3p
- hsa-miR-378b
- hsa-miR-378c
- hsa-miR-422a
- hsa-miR-495-3p
- hsa-miR-513b-5p
- hsa-miR-525-3p
- hsa-miR-590-3p
- hsa-miR-606
- hsa-miR-617
- hsa-miR-7-1-3p
- hsa-miR-7-2-3p
- hsa-miR-876-3p
